Organism: Homo sapiens
Source: ChEA3 tissue library, retina
Content: genes co-expressed with the factor in samples of this tissue

Co-expressed genes (300):
MKLN1, SLC37A3, FOXJ3, ELOA, MTF1, TUT7, ICE1, LMBR1, SETX, TLK1, AFF4, EIF4G3, ZFP69B, RESF1, FBXO42, ARIH2, RP11-392A14.9, SLC38A1, ZNF281, SP1, ZFR, DNAJB6, SMU1, PIP5K1A, ETV3,
ITCH, PRKAR2A, CCNT1, PUM1, DOCK4, RBBP5, GAPVD1, VHL, SPEN, LUC7L2, SFMBT1, CPLANE1, NFKBIZ, RPL23AP2, SEPTIN14P19, ANKHD1, SETD5, TNPO3, THRAP3, RP11-466H18.1, AHCYL1, PHF21A, USP24, RP11-244H3.4, ATP5PDP4,
ZFP91, RP11-182I10.2, CEP104, WDR41, CBL, CTD-2331H12.8, RPS20P4, MYSM1, TSPAN18, LSG1, DCAF1, HOXD8, NFAT5, ATP6V0E1P1, PDHA1P1, ZNHIT6, RP11-274J7.3, SRSF4, PARP8, ELAPOR2, HIP1, AC104058.1, RBM33, RP11-495P10.10, WDR70,
RNF214, NIPBL, FNIP1, CSDE1, ZBTB40, RP11-1029F8.1, DIP2B, ZNF252P, INTS8, CCDC17, RP11-451F14.1, EAF1, TRIM44, RP11-479F13.1, HTR1DP1, CTD-2024I7.1, BSDC1, FGD6, TAF2, RP11-686G8.1, TSLIG2, TENT4A, CCNJP2, BBX, UBR4,
AC003080.4, PTBP3, PKN2, NOL9, RAB3D, DNAJC21, CDC42BPA, AC124914.3, DENND4C, GPSM2, RP11-84A14.6, ABTB2, HSPE1P26, KRIT1, RP11-487E1.2, AGFG1, CHD8, KPNA6, BAZ2A, RNF169, SLFNL1, B4GALNT3, USP39, UPF2, CLDN1,
GCNT7, ESCO1, RIMOC1, DRC10, ARF1P2, RP11-75A9.3, DROSHA, AK3P5, RP11-201O14.2, SUDS3, CEP85, PATL1, RPL36AP33, AQP7P1, MYO1B, RNF32, HMGB1P19, PATJ, ZNF354A, RP4-800G7.3, OTULIN, RBAK, MACF1, RPL36AP41, MON2,
ZNF740, NDUFB10P2, TCP11L1, ADAR, GRPEL2, GSK3B, SFTPA2, HORMAD1, PARD3, NFU1P2, ZCCHC7, FAM135A, HOXD9, GON4L, RP11-314N13.10, CDC42P1, WNK1, RBBP4, PIKFYVE, IL6, TIMD4, ERBB3, RP1-308E4.1, DUXAP8, DUXAP9,
AL109923.1, RP11-420A21.1, AC013467.1, IL18BP, H2AZP4, AC005105.2, SBNO1, CNOT4, RP11-1070A24.1, PTPN12, LATS1, PLEK2, AMZ1, CWC22, RP11-429A20.2, PPP1R15B, SLCO4A1, RPL7P57, PTK2, BLACE, PAX2, RP11-403I13.10, KPNA4, RBM17P2, GTF2H2C,
ERBIN, EREG, RP11-129B9.2, NDUFA3P2, KIF2A, KLF3, HAVCR1, PDZK1P1, RP11-330C7.3, SFN, CDCP1, UIMC1, COX6CP1, BRD2, INO80D, AC013444.1, RP1-224A6.8, WTAP, RP11-87C12.2, FNBP4, BMS1, ZBTB1, GJB7, SCAF11, KPNA1,
RP11-161H23.10, EIF3FP1, ATP8A2P2, RP11-829H16.5, GATAD2B, DOCK3, RP11-1029M24.4, NRG1, ZMYM4, RLF, PHF3, PAX8, CPSF1P1, EIF2AK3, AC007919.19, POU5F1P5, RP11-117N2.2, AIMP1P2, ZC3H11A, MRPS6P2, RBP5, RP11-8L18.3, NCOA3, RPL23AP50, YEATS2,
RP11-182I10.1, H4C15, AC016549.1, TYMP, ATF2, RP11-87N3.6, HOXD10, ILKAP, IL18R1, WNT7B, FBXW2, RPS15AP16, TCL1B, RP11-288K12.1, RP11-687F6.4, TASOR, GDF15, RAB19, PPIL4, ORC2, PSMA2P1, NEURL3, CNTF, MTAPP2, KDM2A,
TGS1, CCNL1, RICTOR, ZBTB35, JAK1, RP11-5P18.1, AFAP1L2, OGFRL1, RP11-191L9.5, AL356585.1, AL356585.2, TRRAP, RP4-597J3.1, HMGB3P9, RP1-145M24.1, ARHGEF16, OR2A7, SFTPA1, PHB1P19, NOL8, AADACL2, TOPORS, PTPRH, H2AB3, RP11-812I20.2

Transcription factor: GPBP1L1 (GC-rich promoter binding protein 1 like 1)
